spermatogenic failure 49
Drosophila melanogaster, Alliance of Genome Resources disease annotations

A spermatogenic failure characterized by multiple morphologic abnormalities of the sperm flagella resulting in markedly reduced or no progressive motility that has material basis in homozygous or compound heterozygous mutation in the CFAP58 gene on chromosome 10q25.1.

Identifier: DOID:0112271
Synonyms: CFAP58-RELATED DISORDER; SPGF49
Parent terms: is a autosomal recessive disease; is a spermatogenic failure
Evidence codes: IEA electronic annotation

Associated genes (3):
- CG5882 (uncharacterized protein): implicated via orthology, IEA based on CFAP58 (Hsa)
- CG6059 (uncharacterized protein): implicated via orthology, IEA based on CFAP58 (Hsa)
- ORY (Occludin-Related Y): implicated via orthology, IEA based on CFAP58 (Hsa)
